zygotic genome activation
Mus musculus, Gene Ontology annotations

A process that contributes to the onset of de novo transcription from the zygotic genome as part of the maternal-to-zygote transition in gene expression. The zygote overcomes the silencing that has been established. The cause of this silencing could be due to several factors: chromatin modifications leading to repression, or lack of adequate transcription machinery.

Identifier: GO:0141064
Parent terms: is a positive regulation of gene expression; part of maternal-to-zygotic transition of gene expression
Aspect: biological process
Evidence codes: IMP mutant phenotype

Genes annotated directly (1):
- Nr5a2 (nuclear receptor subfamily 5, group A, member 2): involved in, IMP PMID:36423263
